negative regulation of mesenchymal stem cell proliferation
Rattus norvegicus, Gene Ontology annotations

Any process that stops, prevents or reduces the frequency, rate or extent of mesenchymal stem cell proliferation.

Identifier: GO:1902461
Synonyms: down regulation of mesenchymal stem cell proliferation; down regulation of MSC proliferation; down-regulation of mesenchymal stem cell proliferation; down-regulation of MSC proliferation; downregulation of mesenchymal stem cell proliferation; downregulation of MSC proliferation
Parent terms: is a regulation of mesenchymal stem cell proliferation; is a negative regulation of stem cell proliferation
Regulates: negatively regulates mesenchymal stem cell proliferation
Aspect: biological process
Evidence codes: ISO sequence orthology

Genes annotated directly (2):
- Mir181a-1 (microRNA 181a-1): acts upstream of, ISO
- Mir181a2 (microRNA 181a-2): acts upstream of, ISO

Genes annotated directly: involved in, ISO (4):
Mir16-2, Mir29b-3, Mir29b1, Mir29b2
